Organism: Mus musculus
Source: miEAA, miRTarBase mature

microRNAs (10):
- mmu-miR-680
- mmu-miR-143-3p
- mmu-miR-129-5p
- mmu-miR-203-5p
- mmu-miR-3079-5p
- mmu-miR-340-5p
- mmu-miR-185-5p
- mmu-miR-690
- mmu-miR-434-3p
- mmu-miR-450b-5p

microRNA set: Vcan
